Gene list: uropod
Species: Homo sapiens
Database: Harmonizome dataset COMPARTMENTS Curated Protein Localization Evidence Scores
Description: A membrane projection with related cytoskeletal components at the trailing edge of a cell in the process of migrating or being activated, found on the opposite side of the cell from the leading edge or immunological synapse, respectively. (Gene Ontology, GO_0001931)
Set type: cellular component
Association: protein-cellular component associations by integrating evidence from manual literature curation
Measurement: association by literature curation

Genes (8):
SCIMP, MYH9, PIP5K1C, PIP5K1B, EZR, ICAM2, SPN, MSN
